GO term: phospholipid metabolic process
Species: Caenorhabditis elegans
Database: Gene Ontology annotations
Description: The chemical reactions and pathways involving phospholipids, any lipid containing phosphoric acid as a mono- or diester.
Identifier: GO:0006644
Synonyms: phospholipid metabolism
Parent terms: is a lipid metabolic process; is a organophosphate metabolic process
Child terms with annotated genes: glycerophospholipid metabolic process (128); sphingomyelin metabolic process (10); phospholipid biosynthetic process (104); phospholipid catabolic process (12); farnesyl diphosphate metabolic process (1); isopentenyl diphosphate metabolic process (4); dimethylallyl diphosphate metabolic process (2)
Aspect: biological process
Evidence codes: IBA biological aspect of ancestor; IEA electronic annotation; IMP mutant phenotype

Genes annotated directly (1):
- hpl-2 (Chromobox protein homolog hpl-2): involved in, IMP PMID:22185090

Genes annotated directly: involved in, IEA (13):
- acl-3 (Tafazzin family protein)
- B0478.3 (uncharacterized protein)
- C03H5.4 (Phospholipase A2)
- C07E3.9 (Phospholipase A2)
- C31H1.5 (Phospholipase A(2))
- F35C11.5 (Phospholipase A2)
- F44B9.10 (Phospholipase A2)
- H23N18.5 (Venom protein)
- mboa-6 (Lysophospholipid acyltransferase 5)
- mboa-7 (Membrane-bound acylglycerophosphatidylinositol O-acyltransferase mboa-7)
- W04G3.10 (Phospholipase A(2))
- Y52B11A.8 (Phospholipase A2-like protein Y52B11A.8)
- Y69A2AL.2 (Phospholipase A2)

Genes annotated directly: involved in, IBA (14):
T22G5.1, R07B7.8, Y40B10A.9, R07B7.9, ZC155.4, F36A2.9, T09B9.3, Y65B4BR.1, Y73B6BL.37, T12B3.3, F09C8.1, T19D7.7, F13H8.11, W02B12.1

Genes annotated directly: involved in, IEA; IBA (4):
plpr-1, plpp-1.3, plpp-1.1, plpp-1.2

Further genes annotated to more specific terms (141):
- abhd-12 (Serine aminopeptidase S33 domain-containing protein)
- abhd-5.1 (Abhydrolase domain-containing protein abhd-5.1)
- abhd-5.2 (Abhydrolase domain-containing protein abhd-5.2)
- acl-1 (Putative 1-acyl-sn-glycerol-3-phosphate acyltransferase acl-1)
- acl-11 (Phospholipid/glycerol acyltransferase domain-containing protein)
- acl-12 (Putative 1-acyl-sn-glycerol-3-phosphate acyltransferase acl-12)
- acl-13 (Acyltransferase C-terminal domain-containing protein;Phospholipid/glycerol acyltransferase domain-containing protein)
- acl-14 (Phospholipid/glycerol acyltransferase domain-containing protein)
- acl-2 (1-acylglycerol-3-phosphate O-acyltransferase;Putative 1-acyl-sn-glycerol-3-phosphate acyltransferase acl-2)
- acl-6 (Phospholipid/glycerol acyltransferase domain-containing protein;putative glycerol-3-phosphate acyltransferase, mitochondrial)
- acl-8 (Phospholipid/glycerol acyltransferase domain-containing protein)
- acl-9 (Phospholipid/glycerol acyltransferase domain-containing protein)
- age-1 (Phosphatidylinositol 3-kinase age-1)
- arv-1 (Protein ARV)
- asm-1 (Sphingomyelin phosphodiesterase 1)
- asm-2 (Sphingomyelin phosphodiesterase 2)
- asm-3 (Putative sphingomyelin phosphodiesterase asm-3;Sphingomyelin phosphodiesterase)
- atl-1 (Serine/threonine-protein kinase ATR;non-specific serine/threonine protein kinase)
- bpnt-1 (3'(2'),5'-bisphosphate nucleotidase 1)
- bus-18 (Lysophosphatidylinositol acyltransferase 10)
- bus-24 (Post-GPI attachment to proteins factor 2-like)
- bus-6 (Phosphatidylinositol-4,5-bisphosphate 4-phosphatase)
- C14B9.3 (uncharacterized protein)
- C56A3.8 (Phosphatidylinositol 4-kinase type 2)
- cdgs-1 (Phosphatidate cytidylyltransferase)
- cept-1 (diacylglycerol cholinephosphotransferase)
- cept-2 (diacylglycerol cholinephosphotransferase)
- cka-1 (Choline/ethanolamine kinase)
- cka-2 (Choline kinase A2)
- ckb-1 (Choline kinase B1)
- ckb-2 (Choline kinase B2)
- ckb-3 (Putative choline kinase B3)
- ckb-4 (Choline/ethanolamine kinase)
- ckc-1 (ethanolamine kinase)
- crls-1 (Cardiolipin synthase (CMP-forming))
- D1069.3 (COP9 signalosome complex subunit 3;Hyccin)
- dgk-3 (putative diacylglycerol kinase 3)
- dgk-4 (Diacylglycerol kinase)
- dgk-5 (Diacylglycerol kinase;Putative diacylglycerol kinase K06A1.6)
- egl-8 (1-phosphatidylinositol 4,5-bisphosphate phosphodiesterase;1-phosphatidylinositol 4,5-bisphosphate phosphodiesterase beta egl-8;Phosphoinositide phospholipase C)
- ept-1 (EthanolaminePhosphoTransferase 1 homolog)
- F30A10.3 (Kinase)
- F32D8.13 (Phosphomevalonate kinase)
- F35C11.4 (uncharacterized protein)
- F36H9.5 (uncharacterized protein)
- F37A4.1 (alpha/beta hydrolase)
- F37B12.3 (ditrans,polycis-polyprenyl diphosphate synthase)
- F49E12.12 (uncharacterized protein)
- F49E8.8 (Phosphatidylinositol-glycan biosynthesis class F protein)
- F53B1.2 (Sphingomyelin synthase-related 1)
- fdps-1 (Farnesyl pyrophosphate synthase)
- figo-1 (SAC domain-containing protein)
- gpap-1 (Putative inositol monophosphatase 3)
- gpcp-1 (Putative glycerophosphocholine phosphodiesterase GPCPD1 homolog 1)
- gpcp-2 (Putative glycerophosphocholine phosphodiesterase GPCPD1 homolog 2)
- H32C10.1 (Cat eye syndrome critical region protein 5;Host attachment protein)
- idi-1 (isopentenyl-diphosphate Delta-isomerase)
- inos-1 (Inositol-3-phosphate synthase)
- inpp-1 (Inositol polyphosphate-related phosphatase domain-containing protein)
- inpp-4B (PH domain-containing protein)
- inpp-5K (Inositol polyphosphate 5-phosphatase)
- ipla-1 (Intracellular phospholipase A1)
- ipp-5 (inositol-polyphosphate 5-phosphatase;putative type I inositol 1,4,5-trisphosphate 5-phosphatase)
- lfe-2 (Inositol-trisphosphate 3-kinase homolog)
- lid-1 (AB hydrolase-1 domain-containing protein;Abhydrolase domain-containing protein lid-1)
- mppe-1 (Metallophosphoesterase 1 homolog)
- mtm-1 (Phosphatidylinositol-3,5-bisphosphate 3-phosphatase mtm-1)
- mtm-3 (Phosphatidylinositol-3,5-bisphosphate 3-phosphatase MTMR3)
- mtm-6 (Phosphatidylinositol-3,5-bisphosphate 3-phosphatase MTMR6;phosphatidylinositol-3,5-bisphosphate 3-phosphatase)
- mtm-9 (Myotubularin-related protein 9)
- mvk-1 (GHMP kinase C-terminal domain-containing protein)
- nape-1 (N-acyl-phosphatidylethanolamine-hydrolyzing phospholipase D 1)
- nape-2 (N-acyl-phosphatidylethanolamine-hydrolyzing phospholipase D 2)
- nte-1 (Patatin-like phospholipase domain-containing protein ZK370.4)
- nte-2 (Putative patatin-like phospholipase domain-containing protein M110.7)
- ocrl-1 (Rho-GAP domain-containing protein)
- pcyt-1 (Putative choline-phosphate cytidylyltransferase;choline-phosphate cytidylyltransferase)
- pcyt-2.1 (IstB_IS21 domain-containing protein;ethanolamine-phosphate cytidylyltransferase;uncharacterized protein)
- pcyt-2.2 (ethanolamine-phosphate cytidylyltransferase)
- pgap-2 (Post-GPI attachment to proteins factor 2)
- pgap-3 (Post-GPI attachment to proteins factor 3)
- pgs-1 (CDP-diacylglycerol--glycerol-3-phosphate 3-phosphatidyltransferase)
- pifk-1A (1-phosphatidylinositol 4-kinase;PhosphoInositide Four Kinase (PI-4 Kinase))
- pifk-1B (Phosphatidylinositol 4-kinase beta)
- piga-1 (PIGA GPI anchor biosynthesis domain-containing protein)
- pigb-1 (Mannosyltransferase)
- pigc-1 (Phosphatidylinositol N-acetylglucosaminyltransferase subunit C)
- pigg-1 (GPI ethanolamine phosphate transferase 2;GPI ethanolamine phosphate transferase 2 C-terminal domain-containing protein)
- pigk-1 (Putative GPI-anchor transamidase)
- pigl-1 (N-acetylglucosaminylphosphatidylinositol deacetylase)
- pigm-1 (GPI alpha-1,4-mannosyltransferase I, catalytic subunit)
- pign-1 (GPI ethanolamine phosphate transferase 1)
- pigo-1 (GPI ethanolamine phosphate transferase 3)
- pigq-1 (PMT_2 domain-containing protein)
- pigs-1 (GPI transamidase component PIG-S)
- pigu-1 (GPI transamidase component GAB1)
- pigv-1 (GPI mannosyltransferase pigv-1)
- pigw-1 (Phosphatidylinositol-glycan biosynthesis class W protein)
- piki-1 (Phosphatidylinositol 3-kinase piki-1)
- pipp-4P (Phosphatidylinositol-4,5-bisphosphate 4-phosphatase)
- pisy-1 (CDP-diacylglycerol--inositol 3-phosphatidyltransferase)
- plc-1 (1-phosphatidylinositol 4,5-bisphosphate phosphodiesterase epsilon-1;Phosphoinositide phospholipase C)
- plc-2 (Phosphoinositide phospholipase C)
- plc-3 (1-phosphatidylinositol 4,5-bisphosphate phosphodiesterase gamma plc-3)
- pld-1 (Phospholipase)
- pll-1 (Phosphoinositide phospholipase C)
- pmt-1 (Phosphoethanolamine N-methyltransferase 1)
- pmt-2 (Phosphoethanolamine N-methyltransferase 2)
- ppk-1 (PIPK domain-containing protein)
- ppk-2 (1-phosphatidylinositol-5-phosphate 4-kinase)
- ppk-3 (1-phosphatidylinositol-3-phosphate 5-kinase)
- psd-1 (Phosphatidylserine decarboxylase beta chain)
- pssy-1 (Phosphatidylserine synthase)
- pssy-2 (Phosphatidylserine synthase)
- R05D11.9 (Sphingomyelin phosphodiesterase 4)
- sac-2 (Inositol phosphatase domain-containing protein;SAC domain-containing protein)
- sacm-1L (Phosphatidylinositol-3-phosphatase SAC1)
- sms-1 (Phosphatidylcholine:ceramide cholinephosphotransferase 1)
- sms-2 (Phosphatidylcholine:ceramide cholinephosphotransferase 2)
- sms-3 (Putative phosphatidylcholine:ceramide cholinephosphotransferase 3;Sphingomyelin synthase-like domain-containing protein)
- sms-5 (Sphingomyelin synthase-related 2)
- srdf-3 (Polyprenal reductase)
- T20F7.3 (Kinase)
- T23B12.5 (Post-GPI attachment to proteins factor 2)
- T23G11.7 (HAUS6_N domain-containing protein;Vacuolar protein sorting-associated protein VTA1 homolog)
- T27F6.6 (Putative neutral sphingomyelinase)
- ttc-7 (TPR_REGION domain-containing protein;Tetratricopeptide repeat protein 7 N-terminal domain-containing protein)
- ttx-7 (Inositol monophosphatase ttx-7)
- unc-26 (Synaptojanin)
- vacl-14 (Protein VAC14 homolog)
- vps-34 (Phosphatidylinositol 3-kinase catalytic subunit type 3)
- Y18H1A.11 (choline-phosphate cytidylyltransferase)
- Y22D7AR.6 (Kinase)
- Y34B4A.2 (UV radiation resistance-associated gene protein-like)
- Y38F1A.8 (Serpentine Receptor, class T)
- Y48B6A.13 (Diphosphomevalonate decarboxylase)
- Y48E1B.17 (PIG-P domain-containing protein)
- Y71F9B.2 (Phosphatidate cytidylyltransferase, mitochondrial)
- ZC8.6 (Phosphatidylinositol 4-kinase type 2)
- ZK185.4 (Frag1/DRAM/Sfk1)
- ZK792.7 (Calcineurin-like phosphoesterase domain-containing protein;Inner membrane protein)
